Organism: Arabidopsis thaliana
Source: Plant Cistrome DAP-seq (O'Malley et al. 2016)
Assay: DAP-seq on native, methylated leaf genomic DNA
Peaks: 268
Target rule: peak summit from 1,000 bp upstream to 200 bp downstream of the gene start

Genes with a peak near their start (98):
AT1G05270, AT3G51400, AT1G52820, MEE3, AT5G56365, MIR416, AT4G10510, AT2G01023, AT1G65810, AT4G32090, AT3G18870, AT4G22485, AT2G07687, AT5G32619, AT5G16170, NUDT24, AT4G16330, RTFL15, AT1G15010, ACA11, AT5G42090, AT2G46550, eIFiso4G1, EIF4G, PSL4,
AT3G15070, TRX-M4, AT2G08986, LCR27, RAB8, GAD4, AT5G16160, AT4G03420, PIRL2, AT1G72240, PES1, MED6, AT2G35585, AT4G21630, AT2G40116, AT2G40070, AT1G15002, AT2G44280, AT5G50801, AT5G45360, AGG2, AT5G60580, arpc2b, CEL5, KAB1,
AT1G44970, AT3G06440, AT3G15080, MYR2, UTR6, AT2G07981, AT5G24350, AT3G21340, KAT5, AT3G11100, AT4G33865, ECT6, AT5G27930, AT1G24560, AT3G49440, AT3G02880, HSL2, RRA2, CRLK1, AT1G06550, AT5G47710, AT3G57890, AT2G35580, AT2G30720, SWEET13,
AT4G25885, LAP1, GolS10, CPK23, AT2G44130, AT2G18110, LOG5, AT1G06560, AT5G47700, ATE2F2, AT5G65550, AT3G14960, CNX3, SNOR77, CPK14, BCAT3, NGA2, AT5G63350, SOS3, AT2G30730, AT3G18880, AT3G61723, AT4G13100

Regulon: MYB116 binding targets
Family: MYB
Product: myb domain protein 116
GEO sample: GSM1925424
